Organism: Homo sapiens
Source: Harmonizome dataset Reactome Pathways 2024
Set type: pathway
Association: protein-pathway associations from curated pathways
Measurement: association by literature curation

Genes (22):
- FGF1 (fibroblast growth factor 1)
- FGF16 (fibroblast growth factor 16)
- FGF17 (fibroblast growth factor 17)
- FGF18 (fibroblast growth factor 18)
- FGF19 (fibroblast growth factor 19)
- FGF2 (fibroblast growth factor 2)
- FGF20 (fibroblast growth factor 20)
- FGF23 (fibroblast growth factor 23)
- FGF4 (fibroblast growth factor 4)
- FGF6 (fibroblast growth factor 6)
- FGF8 (fibroblast growth factor 8)
- FGF9 (fibroblast growth factor 9)
- FGFR4 (fibroblast growth factor receptor 4)
- FRS2 (fibroblast growth factor receptor substrate 2)
- FRS3 (fibroblast growth factor receptor substrate 3)
- GRB2 (growth factor receptor bound protein 2)
- HRAS (HRas proto-oncogene, GTPase)
- KLB (klotho beta)
- KRAS (KRas proto-oncogene, GTPase)
- NRAS (NRAS proto-oncogene, GTPase)
- PTPN11 (protein tyrosine phosphatase non-receptor type 11)
- SOS1 (SOS Ras/Rac guanine nucleotide exchange factor 1)

Gene set: FRS-mediated FGFR4 signaling
Link: https://reactome.org/PathwayBrowser/#/R-HSA-5654712
